# response to molybdenum cofactor depletion abnormal

Organism: Caenorhabditis elegans
Source: WormBase phenotype annotations

Animals exhibit variations in the response to the depletion of molybdenum cofactor from the diet compared to control animals.

Genes whose perturbation gives this phenotype (2):
- cdo-1 (Cysteine dioxygenase 1): (allele) WBPaper00056452
- cth-2 (Putative cystathionine gamma-lyase 2): (allele) WBPaper00056452

Further genes annotated to more specific terms (6):
suox-1 moc-1 nmrk-1 moc-3 moc-5 moc-2

Identifier: WBPhenotype:0002526
Parent terms: is a diet response variant
Child terms with annotated genes: molybdenum cofactor depletion hypersensitive (6)
